PD138907
Homo sapiens, Probes & Drugs

Targets (4):
- CAVIN4 (caveolae associated protein 4): covalent
- MURE: covalent
- MURB: covalent
- MURD: covalent
